Organism: Mus musculus
Source: MSigDB 2026.2.Mm, GO biological process

Members (152):
Acer1, Msmo1, Ip6k1, Wnt4, Erlin2, Mas1, Snca, Cyp11b1, Sphk1, Gba1, Paqr3, Gpr146, Abcg4, Ces1a, Mbtps2, Sec14l2, Gnai1, Impa1, Srebf1, Apoe, Ces1f, Cyp3a13, Acat2, Sphk2, Erlin1,
Abcg1, Adcyap1r1, Cyp51, Impa2, Mvk, Lipa, Prkg1, Apoa1, Cyp27b1, Pcbd1, Arv1, Pou1f1, Hmgcr, Mapk1, Pth, Marchf6, Ebp, Sc5d, Dhdds, Bmp2, Bmp5, Isyna1, Abca2, Cacna1h, G6pd2,
Asah1, Dhcr7, Sptlc2, Bmp6, Npc1l1, Scp2, Cyp21a1, Pmvk, G6pdx, Gper1, Gch1, Ip6k2, Prkaca, Lss, Dab2, Ipmk, Fdft1, Plcd1, Asah2, Tpk1, Cyp17a1, Hsd17b7, Agk, Sptssb, Ntsr1,
Ppip5k2, P2ry6, Dhfr, Pth1r, Fgf1, Mvd, Lhcgr, Sptlc1, Nsdhl, Lep, Pex2, Ppip5k1, Cyp11b2, Itpka, Sptlc3, Sqle, Sptssa, Gm6993, Ephx1, Rest, Clcn2, Ces1e, Itpkc, Avpr1b, Ch25h,
Qdpr, Ip6k3, Scap, Faxdc2, Insig2, Lpcat3, Pck1, Spr, Cyp7a1, Fdps, Pgp, Park7, Hmgcs1, Chlsn, Dgkq, Plcg2, Acer3, Arrb1, Myh9, Mbtps1, Pts, Cftr, Cyp2r1, Ptafr, Cyp24a1,
Cyp27a1, Ippk, Plcg1, Cd244a, Qki, Acer2, Srebf2, Lbr, Idi2, Idi1, Itpkb, Npy1r, H6pd, Akt1, Apob, Aqp8, Got1, Pcbd2, Grk2, Kpnb1, Hsd3b1, P2ry1, Dhcr24, Tm7sf2, Insig1,
Plek, Dkk3

Gene set: GOBP_ALCOHOL_BIOSYNTHETIC_PROCESS
alcohol biosynthetic process
Exact source: GO:0046165
